# sodium:phosphate symporter activity

Organism: Macaca mulatta
Source: Gene Ontology annotations
Aspect: molecular function
Evidence codes: IBA biological aspect of ancestor; IEA electronic annotation

Enables the transfer of a solute or solutes from one side of a membrane to the other according to the reaction: Na+(out) + phosphate(out) = Na+(in) + phosphate(in).

Genes annotated directly (2):
- SLC17A7 (solute carrier family 17 member 7): enables, IEA
- SLC17A8 (solute carrier family 17 member 8): enables, IEA

Genes annotated directly: enables, IBA; IEA (5):
- SLC20A1 (solute carrier family 20 member 1)
- SLC34A1 (solute carrier family 34 member 1)
- SLC20A2 (solute carrier family 20 member 2)
- SLC34A3 (solute carrier family 34 member 3)
- SLC34A2 (solute carrier family 34 member 2)

Identifier: GO:0005436
Synonyms: sodium/phosphate symporter activity
Parent terms: is a phosphate transmembrane transporter activity; is a solute:sodium symporter activity
